male(WBbt:0007850)
Caenorhabditis elegans, WormEnrichr library Anatomic Associations WormBase 2018

Set type: genes associated with an anatomical structure

Genes (209):
acc-2, ace-1, acn-1, acr-16, apl-1, aqp-8, arx-7, atp-2, B0207.5, bar-1, bas-1, bnc-1, bro-1, cat-1, ccpp-1, ccr-4, cct-1, cdc-25.2, cdh-3, ceh-13, ceh-30, ceh-34, ceh-63, ceh-7, cgh-1,
chn-1, cho-1, chpf-1, chpf-2, cil-7, cki-1, clec-199, clec-64, cln-3.1, cnx-1, cog-1, col-19, csb-1, csr-1, cul-3, cwn-1, cwp-5, cye-1, daf-19, daf-37, daf-7, daz-1, dbl-1, del-1, dig-1,
dmd-3, eat-4, egl-1, egl-15, egl-46, egl-5, egl-8, elt-1, elt-2, eor-1, etr-1, evl-20, far-1, far-2, far-3, far-5, far-6, far-7, fem-1, fem-3, flp-12, flp-19, flp-3, gar-3, gei-8,
glb-26, gld-1, gld-3, glr-2, goa-1, gon-1, gsa-1, him-1, him-4, hlh-11, hlh-12, hlh-2, hlh-8, hsp-43, hsp-90, ida-1, itr-1, kgb-1, klp-6, lag-2, let-70, let-711, lev-11, lgc-35, lin-17,
lin-29, lin-32, lin-39, lnkn-1, lov-1, mab-20, mab-3, mab-31, mab-5, madd-2, mapk-15, mig-2, mig-5, mom-2, msp-3, myo-3, nck-1, ncs-4, nhr-60, nhr-67, nlp-14, nob-1, nphp-1, nphp-2, nphp-4,
ntc-1, ntr-2, odr-10, osm-3, osm-6, osm-9, pag-3, pax-3, pdf-1, pes-8, pkc-1, pkd-2, plc-3, plx-1, pqn-41, pry-1, ptc-3, puf-8, rbx-1, rcan-1, rnt-1, scc-1, seb-3, sek-1, ser-2,
set-16, shl-1, shn-1, sma-3, smc-4, smp-1, smp-2, snf-11, spe-12, spe-26, spe-27, spe-4, spe-44, sphk-1, spp-14, srp-2, srsx-18, srx-45, stam-1, sti-1, swd-2.2, tba-6, tbb-4, ten-1, tni-1,
tni-3, tph-1, trak-1, try-5, ubc-9, unc-103, unc-119, unc-15, unc-17, unc-25, unc-27, unc-29, unc-38, unc-40, unc-43, unc-45, unc-46, unc-47, unc-5, unc-53, unc-54, unc-55, unc-6, unc-62, unc-63,
unc-68, unc-7, unc-71, unc-73, unc-86, vbh-1, wrm-1, yif-1, zmp-1
